MEIS2
Homo sapiens, miEAA, miRTarBase mature

microRNAs (4):
- hsa-miR-192-5p
- hsa-miR-204-5p
- hsa-miR-215-5p
- hsa-miR-218-5p
